Dominant ichthyosis vulgaris
Homo sapiens, Enrichr library Rare Diseases AutoRIF Gene Lists

Set type: genes associated with a disease
Resource: https://amp.pharm.mssm.edu/geneshot/

Genes (89):
CYP4F2, TGM1, AIP, ERCC5, IL6, POMC, ASPRV1, AGL, FGFR1, TGFB1, EBP, COL7A1, GSR, CDSN, MBD3, DSG3, VIP, NPHS2, BMP2, ITCH, TSLP, PSD, BCR, CEACAM5, PPOX,
KLK7, PALM, NTS, MYB, NOD2, NUCLEOLIN, RARS1, KLK5, ARC, DSC3, C5, KRT16, TG, OCLN, OLAH, SPRR3, SRI, C3, KRT14, DSG1, DSC1, CTSK, HRNR, SPINK5, ALDH3A2,
MTHFR, CD207, POR, TERT, KRT10, KRT17, HSPB1, CFP, ABHD5, FLG2, ALOXE3, G6PD, CD4, CD1A, TRIO, DCN, MAL, CRNN, CD36, EGF, KRT6A, FERMT1, TCHH, MKI67, CDA,
GAN, REN, BGN, ANG, SPRR2A, PCNA, IL13, BAD, TJP1, ST14, FLG, ABCA12, GJB2, STS
